Organism: Homo sapiens
Source: Enrichr library DisGeNET
Set type: genes associated with a disease
Resource: https://www.disgenet.org

Genes (109):
ACE, ACTB, ADAMTS2, ADCY8, ADCYAP1, ADCYAP1R1, ADRA2B, ADRB2, ALOX12, ALOX15, ANK3, ANKRD55, APOE, ATP6AP1L, BAG3, BAX, BCL2, BDNF, BRCA1, CLOCK, CNR1, COMT, CPT1B, CRHR1, CRHR2,
CRP, CYRIB, DBH, DICER1, DNMT1, DRD2, DRD3, DUSP2, EDEM1, EGR1, ENDOU, ERAL1, ESR1, EXOSC6, F8, FAAH, FKBP4, FKBP5, FLT4, FMR1, GAPDH, HSP90AA1, HTR1A, ICAM1, IFNG,
IL12B, IL1B, IL2, IL6, INPP1, KLF6, LINC02210-CRHR1, LYZ, MDM2, MFGE8, MIR125A, MIR132, MT-ATP8, MT-ND5, MZB1, NOS1, NOS1AP, NPS, NPY, NR3C1, NR3C2, NTRK2, OPRL1, OPRM1, OXT,
OXTR, P2RX7, PCSK9, PHOBS, PKD2L1, POTEF, PRKCA, PRTFDC1, PSMG1, PTPRVP, RORA, RPS6, S100A10, SCGB1A1, SGK1, SKA2, SLC18A2, SLC6A3, SLC6A4, SRD5A2, STAT5B, STMN1, TBX21, TDO2, THOP1,
TLL1, TLR8, TNF, TPH1, TPH2, TSC22D3, VIPR2, WFS1, WWC1

Gene set: Post-Traumatic Stress Disorder
